Organism: Caenorhabditis elegans
Source: ChIP-Atlas target genes
Method: ChIP-seq peaks within 1 kb of the transcription start site, averaged over public experiments; at most 1,000 genes are listed

Genes ranked by mean peak score (1000):
C26H9A.3 C55C3.8 trf-2 frm-5.2 Y62H9A.9 C04A11.5 serp-1.1 T13C5.6 C14F11.7 col-181 sec-15 C28G1.2 ins-39 nhr-255 F13C5.2 F55G7.1 adm-2 F17E5.2 fbxb-58 epg-7 lmp-1 prx-1 mgrn-1 dhhc-9 nfya-1
lsd-1 myrf-2 Y8A9A.2 vang-1 pfn-2 sucl-1 sms-2 arr-1 T27A8.7 pkhm-2 F09C8.2 apa-2 puf-9 atat-2 nra-3 Y80D4G.2 trap-2 ile-2 bet-2 R11.4 coel-1 eor-2 phf-34 sdc-2 clec-223
hsp-3 C15H9.5 C27C12.4 C27C12.1 C18B12.4 twf-2 Y62H9A.7 sto-4 Y57G11C.8 set-20 spat-3 C02F12.8 madd-3 R04E5.9 cnnm-2 Y62E10A.3 unc-84 unc-58 Y61B8B.3 sre-47 ZC13.1 unc-97 F13C5.1 F28C10.3 glit-1
dnj-14 Y105C5A.10 stau-1 sec-22 zfp-3 cebp-1 snx-1 utx-1 atf-6 syd-2 F46H5.2 ucr-2.1 nmat-1 W05H9.4 spc-1 dpy-23 nhr-32 lgl-1 mans-3 vha-12 F18H3.1 F46H5.4 M02D8.3 kin-29 pab-2
rga-8 hst-6 selt-1.1 rgs-8.2 rgs-8.1 nhr-1 C29F7.3 sax-1 tmem-24 R11G1.2 dpy-22 nhr-48 M60.6 C02B8.6 cdk-11.2 ZC506.1 Y57G11C.1130 klp-13 C24H10.2 rbc-1 F28H6.7 C18B2.4 F57G12.1 cyn-8 C14A11.9
F48F7.6 col-185 F02E11.7 epn-1 clec-9 prmn-1 F08B12.11 sav-1 T26C11.9 ceh-39 srd-43 sym-4 mct-6 aps-2 fbxl-4 erd-2.1 ife-4 F39C12.1 mek-1 grk-1 F19C6.2 ets-5 M163.8 M163.11 gfi-3
rpl-11.2 slc-17.6 hyl-2 snrp-40.1 F08G12.3 rgs-6 egl-17 eef-1A.2 asb-2 rsd-3 ent-2 tag-294 sel-12 Y34B4A.7 mtm-5 snx-17 unc-115 memb-1 nucb-1 C01C4.3 C15H9.4 ZK154.4 F10D7.5 C02B8.7 M02F4.2
C03A3.2 Y1A5A.1 F16B12.6 C36E8.6 bra-1 F53B3.5 H35N09.2 H35N09.1 Y51B9A.5 aak-2 F39E9.14 mboa-7 git-1 C05D9.7 gly-13 B0416.7 K07E3.2 vps-45 uggt-1 mdt-1.2 rab-14 nipi-3 bltp-3B taf-3 F31B12.3
K04C1.2 Y23H5B.3 sdc-1 lpr-3 nas-10 T07F12.2 tbc-1 flwr-1 F40B5.2 pdi-6 M163.1 gob-1 suca-1 pqn-15 nhr-247 B0272.3 fbxa-75 F54E4.3 asp-19 dhhc-1 pdi-2 Y49A10A.2 wshc-2 pqn-39 aco-1
hpk-1 oga-1 sec-16A.2 lact-7 abl-1 lnp-1 dhs-25 D1005.4 D1005.10 rbg-1 plp-2 Y71A12B.12 B0284.3 C03A3.1 F16B12.4 F28H6.4 vha-15 C52B9.4 mdl-1 T22B7.4 nspc-18 ZK816.3 F13E6.1 C14A11.2 sor-3
lin-15B dhhc-10 lsy-2 zipt-7.2 ekl-5 chtl-1 C33A11.2 Y34B4A.2 tsp-9 srh-246 C31E10.6 C31E10.5 C36B7.6 mbk-1 cal-5 set-30 ift-81 ags-3 K04C1.3 ugt-50 nhr-35 immt-1 sym-3 vav-1 K09E9.4
sem-5 dhhc-14 got-2.2 srt-28 C24B9.3 K02A6.3 ivns-1 C18A11.3 sdha-1 ucr-2.2 srj-38 inx-3 ztf-13 nhx-5 H28G03.2 C04C11.25 tag-275 ecps-1 atx-2 his-65 his-57 his-47 Y40A1A.2 meg-3 his-66
his-58 F12D9.2 daf-3 rabr-1 cyp-31A2 gst-18 gst-17 C23F12.4 T04F8.2 F11C1.7 klp-6 F28F9.3 tatn-1 apm-3 lin-42 mvk-1 C53B7.6 his-56 his-55 his-46 his-45 gcc-1 K07E3.1 C09B7.2 coh-1
idh-2 C34F6.7 C34F6.5 C25A11.2 acl-12 glr-6 C36E6.2 nhr-40 tasp-1 rnf-113 K01G5.10 trpp-9 cgef-1 F11C1.1 F47G3.3 acl-4 C15H9.9 act-4 sir-2.2 smcl-1 rab-6.2 fubl-3 B0035.21 C05E11.2 ife-2
his-6 his-5 R07E4.5 R07E4.3 agns-1 R07E3.4 gly-12 taf-7.1 F17H10.1 C52G5.2 H40L08.1 F09B12.5 his-48 F46H5.3 F54B11.9 F54B11.8 wdr-54 F31A3.5 fln-2 znf-474 inx-2 gap-2 sru-48 metl-9 lbp-2
lbp-1 pccb-1 mksr-1 T10B10.4 T24D8.6 F17A2.13 ceh-40 K09F5.4 cst-2 C24A8.6 F59C12.4 his-64 his-63 F35H12.1 age-1 wdr-5.2 piki-1 C04A2.15 rgs-9 gid-2 srx-125 ncam-1 str-52 srbc-20 F48B9.8
T24B8.3 taf-11.1 ftt-2 sek-4 R08E3.3 jkk-1 tbc-11 pifk-1B scd-1 mob-2 K08D8.6 K08D8.1 cst-1 W07G1.1 T01B4.3 chup-1 jmjd-3.3 F52D2.7 dlg-1 igcm-3 F54B11.11 meg-4 nrde-3 mrp-5 snf-7
mxl-3 F20D1.3 F15G9.5 glr-8 cdf-1 H03A11.13 famk-1 ndrr-2 clec-122 akt-2 his-18 his-17 frpr-13 aex-3 C53C11.4 srh-19 AC8.3 AC8.10 his-24 K06C4.1 his-50 his-49 his-28 his-27 F07B7.8
itm-2 smvt-1 rme-4 T01C8.2 calu-1 T25D1.3 pek-1 egas-1 rund-1 C17H11.2 vwa-8 ZK1053.2 tmbi-4 hid-1 T04B8.1 F44A6.4 ccd-5 F52H2.1 cas-1 aat-3 bcat-1 F02C12.3 F11D5.1 F53B3.3 T14G11.1
F40F4.7 Y60C6A.3 Y60C6A.2 Y60C6A.1 sur-5 lgc-47 mec-6 C44C10.11 cytb-5.1 pix-1 frm-7 F55C5.17 set-6 nlf-1 F55A4.13 ipla-2 T13G4.4 idhb-1 C55B6.1 blos-8 fah-1 vps-39 F21H12.3 sre-23 dnj-7
daf-19 ced-8 etfr-1 F39D8.3 otpl-1 rgs-2 ZC8.6 pqn-79 pqn-76 hrg-1 mup-2 shc-3 nssp-50 aakb-1 spr-3 Y13C8A.1 alg-1 C16H3.3 T04C10.11 atf-4 Y43F8B.2 ser-2 his-68 his-67 ergi-3
alg-5 W01C8.5 H18N23.2 egg-5 K01A12.3 egl-30 C53H9.4 miz-1 hil-3 F16B12.1 C33G3.6 W05H7.1 pat-9 atg-2 T23C6.4 lam-2 C49F5.6 ZC262.4 F56F10.1 lgc-26 F55B11.5 ZK1248.17 H41C03.3 C26B9.1 F23A7.1
C11E4.8 C44C1.1 F55A11.6 col-52 wdr-83 mai-1 his-40 his-38 gpd-2 mrps-28 htt-1 gcy-33 cpr-9 Y102A11A.9 srbc-60 srbc-59 dyn-1 srdf-2.2 F42F12.14 F42F12.11 T04G9.6 atrn-1 C16B8.3 nhr-141 mom-1
lev-9 C29F7.2 clc-23 Y7A5A.6 Y7A5A.25 acr-2 crn-4 unc-85 AC8.11 ttyh-1 pcyt-1 pacl-1 F53B1.2 his-8 his-7 ttr-57 F46B3.23 mes-1 C09B9.7 F35A5.8 ugt-24 C49A9.6 lin-59 let-4 M03B6.4
peb-1 ZC53.1 gln-1 F46C3.7 sex-1 C03F11.4 vha-13 cept-2 tyr-5 gmap-1 M79.2 attf-5 Y54B9A.1 C14E2.11 F09E10.7 F09E10.6 D2062.1 F08G12.5 skr-21 cht-4 unc-82 plrg-1 cye-1 ergi-2 mdt-26
ift-43 fut-3 his-4 his-3 tag-123 mrp-2 K02E10.6 K02E10.4 F40E10.5 asp-4 mrck-1 hsp-25 Y57G11C.5 chst-1 C41C4.9 srh-291 asns-2 scrm-6 W02D3.4 W02D3.13 Y43F4A.4 drap-1 srg-34 C11H1.7 T09B9.4
cTel55X.1 sym-1 cbp-1 nfki-1 F47G3.4 Y39E4B.6 C11G6.2 W09G10.9 T24D5.1 K08H2.4 T02E1.2 fbxa-221 tmyb-1 ceh-31 R04A9.9 elk-2 ceh-93 igcm-4 F54B11.5 sto-1 sec-3 F28B4.4 tnt-2 R04E5.8 iff-2
F54C9.14 W04G3.5 unc-2 C04E7.3 F01E11.3 his-54 his-53 his-52 his-51 his-22 his-21 his-20 his-19 nhr-25 rhgf-1 K04G11.1 set-25 cfim-2 dgk-2 F22F1.3 T26C11.4 sul-1 K09C4.9 Y37D8A.8 mpk-2
osm-11 pqn-91 rol-1 clec-266 R04A9.3 F56C3.7 F09E5.8 ZK470.2 R11A5.6 H42K12.3 nfm-1 anmt-2 Y53F4B.26 mlc-7 his-34 his-33 his-30 his-29 zmp-5 pck-2 fbxb-106 F44E7.4 mab-7 irk-1 tsp-17
tbc-18 tag-52 T18D3.6 rgs-7 tbb-4 dim-1 paf-2 mlc-2 T09B9.1 C04A11.2 nspc-16 F28H6.6 rpl-3 hlb-1 ZK402.2 ZK402.1 his-62 his-61 C03H12.1 lgc-11 pqn-90 gpx-5 C16C8.10 his-60 his-59
math-46 sur-7 Y47H10A.4 M70.1 ser-7 svh-5 C34F6.9 tag-340 nhl-2 T14B1.1 F47B10.8 C33E10.1 tos-1 dyc-1 sul-3 hil-7 kola-3 F53H4.6 F14B8.6 spe-15 F14F7.5 tni-1 F20B6.9 pcrg-1 E04F6.6
Y41E3.13 W06D11.1 kqt-1 F55D10.4 C30G4.4 rme-6 pigx-1 fbxa-141 F52H2.3 F47B7.2 pmpl-1 dhs-27 nkat-3 mocs-1 F54D5.5 clc-2 hst-2 M01H9.5 spcs-3 K12H4.6 K12H4.5 K12H4.3 K09C4.10 unc-7 ztf-22
nlp-4 F59C6.18 Y52B11A.8 K11G12.6 his-44 his-43 his-16 his-15 his-12 his-11 R03H10.4 R04E5.7 T18D3.9 T18D3.1 srh-11 pqn-57 abu-9 faxc-2 sox-2 eat-16 T26C11.2 ncs-4 mlt-9 unc-18 Y62H9A.16
Y62H9A.13 nspc-19 F48C5.2 his-2 his-1 slt-1 C08F1.8 Y70C5C.1 C05G5.7 bbln-1 ajm-1 rei-2 sre-1 ptr-4 B0495.9 Y73F8A.10 wrt-6 irld-1 psa-3 ZC373.5 dao-4 C46C11.4 Y48G10A.2 aaim-1 C05A9.2
npp-18 gpb-1 F44E5.17 F16F9.4 his-9 his-26 his-25 his-14 his-13 his-10 tba-1 cox-5B mec-7 F43B10.1 F46C8.8 aagr-3 ZC395.11 F28H1.5 ZC449.4 ugt-57 hpl-1 hxk-3 twk-28 ets-9 T28B8.1
C24A3.1 F47E1.2 C43H6.6 ZC374.2 T22F3.12 K10B3.1 gst-10 C15C7.4 nssp-85 C09G1.2 acs-13 snt-3 let-70 klc-1 C14H10.2 atg-7 cey-1 F56C3.8 T23E7.2 nrde-2 atad-3 C45B2.6 Y54G2A.26 F41F3.8 F41F3.3
gsa-1 C26B9.3 Y15E3A.3 ceh-30 ergi-1 C23H4.6 C14B9.3 pqn-51 K11D12.14 gei-4 eel-1 T27A10.6 cdk-14 K08E7.8 ZK154.6 ZK154.5 ZC262.7 F44E5.4 din-1 K01A12.4 tba-9 lbp-3 thoc-7 C33E10.10 C07D8.6
T04F8.9 nhr-91 fbxa-190 aqp-7 mig-23 acs-17 Y7A5A.2 Y7A5A.13 fbxa-36 syx-2 npr-9 B0563.6 pgp-6 sdpn-1 zip-2 mrp-4 clec-12 mrp-3 npr-1 inx-1 ife-3 E01G4.3 B0348.10 scpl-3 gakh-1
K09E3.7 fmo-2 pgp-14 ZC123.1 met-1 F54F2.6 C43E11.12 pdl-1 yap-1 F56C3.1 pqn-78 T14G8.3 T22B7.22 wago-10 mig-2 T22E5.6 C10A4.3 Y53F4B.7 K08B5.2 C53C11.1 pag-3 Y105C5A.1272 Y105C5A.1268 sto-5 col-166
C34E11.2 srx-68 sams-1 nas-39 tag-278 F57G12.2 Y97E10C.1 vem-1 K02C4.2 plpp-1.3 col-186 F41B4.1 nhr-137 K09A9.6 Y7A5A.24 C03B1.7 chd-3 unc-112 hsp-16.11 R09F10.1 C04B4.1 mlcd-1 ceh-89 F49H12.3 F49H12.2

Factor: dpy-28 (Condensin complex subunit 1)
